# nephron development

Organism: Danio rerio
Source: Gene Ontology annotations
Aspect: biological process
Evidence codes: ISS sequence or structural similarity

The process whose specific outcome is the progression of the nephron over time, from its formation to the mature structure. A nephron is the functional unit of the kidney.

Genes annotated directly (1):
- nup85 (nucleoporin 85): involved in, ISS

Further genes annotated to more specific terms (84):
anln, apol1, bnc2, brca2, cd2ap, celsr3, clvs2, col17a1a, col18a1a, col4a3, col4a4, coq8b, efhc2, elmo1, elmo2, elmo3, emx1, etv4, etv5a, ezh2, fgf1a, fn1a, foxc1a, gdnfa, gla,
glcci1b, gldc, hand2, ift74, ift88, inf2, iqgap2, irx3b, kank2, kif26ba, kirrel2, klhl3, kmo, lhx1a, lmx1bb, mafba, magi2a, mdm2, mpped2, myh9a, myo1ca, myo1cb, myo1ea, nphp4, nphs1,
npnta, ocrl, osr1, p4htmb, pdgfrb, pkd2, pls3, ponzr1, prkceb, prkci, sall1a, sall1b, sall3a, sall3b, shha, shroom3, sim1a, slc43a1a, srgap2, tbx2a, tbx2b, tbxta, tcf21, tdgf1, tfap2a,
thsd7aa, tmem218, tmem234, tmem63c, tyro3, upk3b, usp40, vcana, wt1b

Identifier: GO:0072006
Parent terms: is a animal gross anatomical part developmental process; part of kidney development
Child terms with annotated genes: glomerulus development (54); pronephric nephron development (37); nephron epithelium development (54); nephron morphogenesis (19); proximal/distal pattern formation involved in nephron development (1); metanephric nephron development (6)
